Organism: Saccharomyces cerevisiae S288C
Source: Gene Ontology annotations
Aspect: biological process
Evidence codes: IBA biological aspect of ancestor

Genes annotated directly (2):
- ACF2 (endo-1,3(4)-beta-glucanase): involved in, IBA
- DSE4 (endo-1,3(4)-beta-glucanase): involved in, IBA

GO term: primary cell septum disassembly
Dissolution of the primary septum during cell separation.
Identifier: GO:0030994
Synonyms: hydrolysis of primary cell septum; primary cell septum hydrolysis
Parent terms: is a cellular component disassembly; part of septum digestion after cytokinesis
